# PMC3536343 F4

Organism: Homo sapiens
Source: Enrichr library PFOCR Pathways 2023
Set type: genes read from a pathway figure of a published paper
Resource: https://pfocr.wikipathways.org/

Genes (9):
- DEPTOR (DEP domain containing MTOR interacting protein)
- EEF2 (eukaryotic translation elongation factor 2)
- EEF2K (eukaryotic elongation factor 2 kinase)
- MTOR (mechanistic target of rapamycin kinase)
- PDK1 (pyruvate dehydrogenase kinase 1)
- RHEB (Ras homolog, mTORC1 binding)
- RPS6 (ribosomal protein S6)
- TSC1 (TSC complex subunit 1)
- TSC2 (TSC complex subunit 2)

Study: PMC3536343
